TP63 (tumor protein p63)
Homo sapiens, ChEA3 tissue library, colon

Content: genes co-expressed with the factor in samples of this tissue

Co-expressed genes (300):
RGSL1, GRM1, ZC3H11D, DYNAP, SPTLC3, CYP46A1, CFAP69, TPH2, TRAPPC3L, ADAM32, NTRK3, FGF13, CCDC144A, FBXO15, CFAP251, ERVW-1, TCAF2, CYP4F8, CCDC169, RP5-1000K24.2, AP002962.1, NXNL2, OR11A1, LRTM3, BSND,
PARP15, TMPRSS11B, SCRG1, PCDHA4, OPRM1, TOGARAM2, ZKSCAN3, SPATA6L, L2HGDH, RP11-574M7.1, KIR3DX1, RP11-402K9.1, KCNV1, HTN1, CACNB4, TCTN1, RPS4XP5, KLRD1, SRD5A1, GPR137C, PGBD2, ZNF780A, CSMD3, SULT1C5P, HSP90AB7P,
IQCF3, SLC1A6, AC008132.13, HTRA4, ANKRD20A3P, PLA2G2C, CACNA1A, ANKRD20A8P, CASP14, EFCAB6, CCDC122, SLITRK5, TMEM213, PLEKHD1, SLC7A14, ABCC9, FBXW12, FAM186A, GLIPR1L2, RP11-169L17.3, EPPIN, SNTN, LINC02898, CLN5, RAX2,
SLFN12L, PPP5D1P, CCL16, INTU, XKR5, CYB5R5, CTD-2062F14.2, C2CD3, HYDIN, TTC7B, KIF6, ZFP42, GBP6, TEX35, RP11-678L1.1, CGA, AC004076.7, PLA2G4D, CCDC38, SLC30A8, TECRL, CNR2, UNC13C, ZNF493, SERPINB10,
RP11-58E21.1, ZSCAN30, ZNF445, FAM227A, SSTR2, ASPA, TNFRSF9, ACBD7, AP006285.1, AP006285.2, TPTE2P2, RP11-386I23.1, MCF2L2, CFAP92, A2ML1, SCD5, APELA, MTCO1P43, GTF2IP7, ZNF37BP, MGAT4C, TGM5, BAGE2, ZNF382, TBC1D7,
CFAP74, CFAP221, MAGI2, SUCLG2P4, TMC2, ARHGAP28, AC063976.7, ANKRD7, PDE11A, RP11-266L9.1, ZNHIT3, SHISA9, LDHAL6CP, KYNU, ORC6, GNRHR2, RP11-483G21.3, ZYG11A, CPAMD8, OR10K2, TRIM64B, ACADL, CDH7, TPRXL, RP11-526D8.7,
AKR1B15, SLC4A8, GUCA1C, GRM7, EFHC1, CTCFL, GLB1L3, LCLAT1, POTEC, BTBD7P1, SEC14L6, ZNF480, GALR1, ANKRD20A19P, ZNF826P, ATP5F1AP10, PLEKHA1, ADAMTS16, DMC1, OR7A5, OR9K1P, CHRNB4, FAM228B, CTD-2554C21.2, YWHAQP5,
STK31, RP11-358L22.2, ZNF471, RHD, RP11-484L7.2, ZNF99, ZNF660, ZNF37A, HNRNPA1P54, CCDC30, AP003068.18, PLEKHA5, ADGRD2, SLC19A4P, FYB2, OR4N3P, NWD1, WHAMMP3, RORB, EML6, NDE1P2, RP11-809N15.3, TMPRSS12, AL022344.2, BEND2,
TIGD1, NFX1, PGBD4, FAM241A, SFT2D3, MORN3, RP11-77H9.1, CRISP1, SNX31, OR7D2, GBP1P1, ZNF562, OPHN1, CACNG8, ZNF333, RP11-462B18.1, NOPCHAP1, CCDC144BP, MYLK3, RP11-139G7.1, SLC36A2, RP11-484L7.1, CFL1P1, USP8, WDR17,
LPIN1, STPG2, PRDM14, DENND2C, AC008072.1, NEK5, AP4S1, PKD1L2, SLC12A3, AVL9, RP11-762H8.2, KLF8, GRM6, BEND6, ZNF626, OLA1P3, CFAP107, RILPL1, C1orf87, NPAP1, MTRFR, KCNMB3, ZNF542P, CTSLP2, DRC8,
ZNF774, UNC80, CRPPA, CFAP206, DRAXIN, FAM47E, C2orf81, DNAJB7, POU5F2, TRMT9B, AC027612.3, RP11-354K4.1, CLLU1, ARMC10, ATAD3C, ZNF891, TNR, NANOG, KCNB1, FRK, RP11-203I2.2, PINLYP, SIGLEC15, SLC9A4, ASB18,
ZDHHC15, OPA3, SCART1, SLC24A2, CLCN3P1, ZBTB8B, MTO1, RP11-624J6.2, CYP1A2, RP11-304C16.3, GSTT4, ST8SIA5, C2orf92, TRPM3, RP11-307A17.2, SCN3B, VN2R3P, WHAMMP2, COL19A1, ZNF101, ZSWIM5P3, RP11-749H20.3, KIAA2012, OR52A5, ZNF225
